Phenotype: Anophthalmia
Organism: Homo sapiens
Source: Human Phenotype Ontology gene annotations
Absence of the globe or eyeball.
Identifier: HP:0000528
Synonyms: Absence of eyeballs; Absence of globes of eyes; Anophthalmia, clinical; Clinical anophthalmia, unilateral/bilateral; Failure of development of eyeball; Missing eyeball
Parent terms: is a Aplasia/Hypoplasia affecting the eye; is a Abnormality of globe size
Child terms with annotated genes: True anophthalmia (2)

Genes with this phenotype in their diseases (73):
- FREM1 (FRAS1 related extracellular matrix 1): oculotrichoanal syndrome (OMIM:248450, 1/10); Oculotrichoanal syndrome (ORPHA:2717, occasional)
- SMOC1 (SPARC related modular calcium binding 1): microphthalmia with limb anomalies (OMIM:206920, 4/4)
- PORCN (porcupine O-acyltransferase): focal dermal hypoplasia (OMIM:305600); Focal dermal hypoplasia (ORPHA:2092, occasional)
- B9D2 (B9 domain containing 2): Meckel syndrome (ORPHA:564, occasional)
- NDUFB11 (NADH:ubiquinone oxidoreductase subunit B11): Microphthalmia with linear skin defects syndrome (ORPHA:2556, very frequent)
- KIF11 (kinesin family member 11): Microcephaly-chorioretinopathy-lymphedema syndrome (ORPHA:2526, occasional)
- B4GAT1 (beta-1,4-glucuronyltransferase 1): Walker-Warburg syndrome (ORPHA:899, frequent)
- POMGNT2 (protein O-linked mannose N-acetylglucosaminyltransferase 2 (beta 1,4-)): Walker-Warburg syndrome (ORPHA:899, frequent)
- NHEJ1 (non-homologous end joining factor 1): Microphthalmia/Coloboma 13 (OMIM:620968, 3/3)
- B3GALNT2 (beta-1,3-N-acetylgalactosaminyltransferase 2): Walker-Warburg syndrome (ORPHA:899, frequent)
- POMGNT1 (protein O-linked mannose N-acetylglucosaminyltransferase 1 (beta 1,2-)): Walker-Warburg syndrome (ORPHA:899, frequent)
- MKS1 (MKS transition zone complex subunit 1): Meckel syndrome (ORPHA:564, occasional)
- FANCB (FA complementation group B): VACTERL with hydrocephalus (ORPHA:3412, occasional)
- DOCK7 (dedicator of cytokinesis 7): Early-onset epileptic encephalopathy-cortical blindness-intellectual disability-facial dysmorphism syndrome (ORPHA:411986, occasional)
- DAG1 (dystroglycan 1): Walker-Warburg syndrome (ORPHA:899, frequent)
- HYLS1 (HYLS1 centriolar and ciliogenesis associated): Hydrolethalus (ORPHA:2189, occasional)
- TCTN1 (tectonic family member 1): Meckel syndrome (ORPHA:564, occasional)
- SIX6 (SIX homeobox 6): anophthalmia/microphthalmia-esophageal atresia syndrome (OMIM:206900, 9/10)
- SOX2 (SRY-box transcription factor 2): Anophthalmia/microphthalmia-esophageal atresia syndrome (ORPHA:77298, very frequent); anophthalmia/microphthalmia-esophageal atresia syndrome (OMIM:206900, 9/10)
- LARGE1 (LARGE xylosyl- and glucuronyltransferase 1): Walker-Warburg syndrome (ORPHA:899, frequent)
- SEMA3E (semaphorin 3E): CHARGE syndrome (ORPHA:138, frequent)
- ERCC1 (ERCC excision repair 1, endonuclease non-catalytic subunit): Cockayne syndrome type 2 (ORPHA:90322, occasional)
- WNT7B (Wnt family member 7B): Matthew-Wood syndrome (ORPHA:2470, very frequent)
- RBP4 (retinol binding protein 4): microphthalmia, isolated, with coloboma 10 (OMIM:616428, 4/15)
- GLI2 (GLI family zinc finger 2): holoprosencephaly 9 (OMIM:610829, 1/4)
- BCOR (BCL6 corepressor): microphthalmia, syndromic 1 (OMIM:309800, 4/4); microphthalmia, syndromic 2 (OMIM:300166)
- TMEM216 (transmembrane protein 216): Meckel syndrome (ORPHA:564, occasional)
- TMEM231 (transmembrane protein 231): Meckel syndrome (ORPHA:564, occasional)
- NUAK2 (NUAK family kinase 2): anencephaly 2 (OMIM:619452, 1/2)
- KDM2B (lysine demethylase 2B): neurodevelopmental disorder with congenital cardiac defects and variable renal and ocular abnormalities (OMIM:621474, 1/8)
- RARB (retinoic acid receptor beta): microphthalmia, syndromic 12 (OMIM:615524)
- KIF7 (kinesin family member 7): Hydrolethalus (ORPHA:2189, occasional)
- TMEM67 (transmembrane protein 67): Meckel syndrome (ORPHA:564, occasional)
- TMEM107 (transmembrane protein 107): Meckel syndrome (ORPHA:564, occasional)
- POMT2 (protein O-mannosyltransferase 2): Walker-Warburg syndrome (ORPHA:899, frequent)
- MAB21L2 (mab-21 like 2): colobomatous microphthalmia-rhizomelic dysplasia syndrome (OMIM:615877, 2/6)
- B9D1 (B9 domain containing 1): Meckel syndrome (ORPHA:564, occasional)
- CRPPA (CDP-L-ribitol pyrophosphorylase A): Walker-Warburg syndrome (ORPHA:899, frequent)
- OTX2 (orthodenticle homeobox 2): syndromic microphthalmia type 5 (OMIM:610125, 5/9)
- POMK (protein O-mannose kinase): Walker-Warburg syndrome (ORPHA:899, frequent)
- ERCC8 (ERCC excision repair 8, CSA ubiquitin ligase complex subunit): Cockayne syndrome type 1 (ORPHA:90321, occasional); Cockayne syndrome type 2 (ORPHA:90322, occasional)
- CHD7 (chromodomain helicase DNA binding protein 7): CHARGE syndrome (ORPHA:138, frequent); CHARGE syndrome (OMIM:214800)
- SF3B2 (splicing factor 3b subunit 2): craniofacial microsomia 1 (OMIM:164210)
- RPGRIP1L (RPGRIP1 like): Meckel syndrome (ORPHA:564, occasional)
- COX7B (cytochrome c oxidase subunit 7B): Microphthalmia with linear skin defects syndrome (ORPHA:2556, very frequent)
- TBC1D32 (TBC1 domain family member 32): Alsahan-Harris syndrome (OMIM:621307, 1/7)
- CSPP1 (centrosome and spindle pole associated protein 1): Joubert syndrome 21 (OMIM:615636, occasional); Meckel syndrome (ORPHA:564, occasional)
- ERCC6 (ERCC excision repair 6, chromatin remodeling factor): Cockayne syndrome type 1 (ORPHA:90321, occasional); Cockayne syndrome type 2 (ORPHA:90322, occasional)
- ALDH1A3 (aldehyde dehydrogenase 1 family member A3): isolated microphthalmia 8 (OMIM:615113, 4/6)
- FRAS1 (Fraser extracellular matrix complex subunit 1): Fraser syndrome (ORPHA:2052, frequent); Fraser syndrome 1 (OMIM:219000, 1/2)
- FREM2 (FRAS1 related extracellular matrix 2): Fraser syndrome (ORPHA:2052, frequent)
- COL4A1 (collagen type IV alpha 1 chain): Walker-Warburg syndrome (ORPHA:899, frequent)
- NAA10 (N-alpha-acetyltransferase 10, NatA catalytic subunit): microphthalmia, syndromic 1 (OMIM:309800, 4/4)
- SMCHD1 (structural maintenance of chromosomes flexible hinge domain containing 1): Hyposmia-nasal and ocular hypoplasia-hypogonadotropic hypogonadism syndrome (ORPHA:2250, frequent)
- STRA6 (signaling receptor and transporter of retinol STRA6): microphthalmia, syndromic 9 (OMIM:601186, 3/3); Matthew-Wood syndrome (ORPHA:2470, very frequent)
- GRIP1 (glutamate receptor interacting protein 1): Fraser syndrome (ORPHA:2052, frequent)
- TCTN3 (tectonic family member 3): Meckel syndrome (ORPHA:564, occasional)
- FKRP (fukutin related protein): Walker-Warburg syndrome (ORPHA:899, frequent)
- POMT1 (protein O-mannosyltransferase 1): Walker-Warburg syndrome (ORPHA:899, frequent)
- FKTN (fukutin): Walker-Warburg syndrome (ORPHA:899, frequent)
- ERCC4 (ERCC excision repair 4, endonuclease catalytic subunit): Cockayne syndrome type 1 (ORPHA:90321, occasional)
- CEP290 (centrosomal protein 290): Meckel syndrome (ORPHA:564, occasional)
- TFAP2A (transcription factor AP-2 alpha): branchiooculofacial syndrome (OMIM:113620)
- SHH (sonic hedgehog signaling molecule): microphthalmia, isolated, with coloboma 5 (OMIM:611638, occasional); solitary median maxillary central incisor syndrome (OMIM:147250, occasional)
- BMP4 (bone morphogenetic protein 4): Microphthalmia with brain and digit anomalies (ORPHA:139471, very frequent); microphthalmia with brain and digit anomalies (OMIM:607932)
- RXYLT1 (ribitol xylosyltransferase 1): Walker-Warburg syndrome (ORPHA:899, frequent)
- TCTN2 (tectonic family member 2): Meckel syndrome (ORPHA:564, occasional); Meckel syndrome 8 (OMIM:613885, 1/5)
- RPGRIP1 (RPGR interacting protein 1): Meckel syndrome (ORPHA:564, occasional)
- RAX (retina and anterior neural fold homeobox): isolated microphthalmia 3 (OMIM:611038)
- HCCS (holocytochrome c synthase): Microphthalmia with linear skin defects syndrome (ORPHA:2556, very frequent)
- TMEM237 (transmembrane protein 237): Meckel syndrome (ORPHA:564, occasional)
- CC2D2A (coiled-coil and C2 domain containing 2A): Meckel syndrome (ORPHA:564, occasional)
- TXNDC15 (thioredoxin domain containing 15): Meckel syndrome (ORPHA:564, occasional)
